Organism: Gallus gallus
Source: Gene Ontology annotations
Aspect: molecular function
Evidence codes: IBA biological aspect of ancestor; IEA electronic annotation

Genes annotated directly (5):
- PLCXD1 (phosphatidylinositol specific phospholipase C X domain containing 1): enables, IEA; IBA
- PLCXD2 (phosphatidylinositol specific phospholipase C X domain containing 2): enables, IEA; IBA
- PLCXD3 (phosphatidylinositol specific phospholipase C X domain containing 3): enables, IEA; IBA
- SMPDL3A (sphingomyelin phosphodiesterase acid like 3A): enables, IBA; IEA
- SMPDL3B (sphingomyelin phosphodiesterase acid like 3B): enables, IBA; IEA

Genes annotated directly: enables, IEA (46):
- A0A8V0ZHM1
- ENPP6 (ectonucleotide pyrophosphatase/phosphodiesterase 6)
- ENPP7 (ectonucleotide pyrophosphatase/phosphodiesterase 7)
- GDE1 (glycerophosphodiester phosphodiesterase 1)
- GDPD2 (glycerophosphodiester phosphodiesterase domain containing 2)
- GDPD4 (glycerophosphodiester phosphodiesterase domain containing 2)
- GDPD5 (glycerophosphodiester phosphodiesterase domain containing 5)
- GPCPD1 (glycerophosphocholine phosphodiesterase 1)
- LOC101751271 (1-phosphatidylinositol phosphodiesterase-like)
- MPPE1 (metallophosphoesterase 1)
- PDE10A (phosphodiesterase 10A)
- PDE11A (phosphodiesterase 11A)
- PDE1A (phosphodiesterase 1A)
- PDE1B (phosphodiesterase 1B)
- PDE3A (phosphodiesterase 3A)
- PDE3B (phosphodiesterase 3B)
- PDE4B (phosphodiesterase 4B)
- PDE4C (phosphodiesterase 4C)
- PDE4D (phosphodiesterase 4D)
- PDE5A (phosphodiesterase 5A)
- PDE6B (phosphodiesterase 6B)
- PDE6C (phosphodiesterase 6C)
- PDE7A (phosphodiesterase 7A)
- PDE7B (phosphodiesterase 7B)
- PDE8A (phosphodiesterase 8A)
- PDE8B (phosphodiesterase 8B)
- PDE9A (phosphodiesterase 9A)
- PIBPPDD4L (phospholipase C, delta 4)
- PLCB1 (phospholipase C beta 1)
- PLCB2 (phospholipase C beta 2)
- PLCB4 (phospholipase C beta 4)
- PLCD1 (phospholipase C delta 1)
- PLCD3 (phospholipase C delta 3)
- PLCD4 (phospholipase C delta 4)
- PLCE1 (phospholipase C epsilon 1)
- PLCG1 (phospholipase C gamma 1)
- PLCG1L (phospholipase C gamma 1 like)
- PLCG2 (phospholipase C gamma 2)
- PLCH1 (phospholipase C eta 1)
- PLCH2 (phospholipase C eta 2)
- PLCL1 (phospholipase C like 1)
- PLCL2 (phospholipase C like 2)
- PLCZ1 (phospholipase C zeta 1)
- SMPD2 (sphingomyelin phosphodiesterase 2)
- SMPD3 (sphingomyelin phosphodiesterase 3)
- TDP1 (tyrosyl-DNA phosphodiesterase 1)

Further genes annotated to more specific terms (27):
A0A8V0YM76, GPLD1, SGMS1, LOC121108934, ENPP3, ENPP2, PDE6G, PLD1, ENPP1, NAPEPLD, ADPRM, MPPED2, FAN1, A0A8V0Y0K6, A0A8V0XVJ6, SMPD1, SMPD4, PHOSPHO1, RPS6KB1, CNP, A0A8V0X1S7, A0A8V0X7U0, PDE6H, LOC100857609, PLD6,
TDP2, FICD

GO term: phosphoric diester hydrolase activity
Catalysis of the hydrolysis of a phosphodiester to give a phosphomonoester and a free hydroxyl group.
Identifier: GO:0008081
Parent terms: is a phosphoric ester hydrolase activity
Child terms with annotated genes: cyclic-nucleotide phosphodiesterase activity (23); phosphodiesterase I activity (4); C-type glycerophospholipase activity (28); D-type glycerophospholipase activity (5); sphingomyelin phosphodiesterase activity (7); glycerophosphodiester phosphodiesterase activity (6); tyrosyl-RNA phosphodiesterase activity (1); protein adenylylhydrolase activity (1); glycerophosphocholine phosphodiesterase activity (2); glycerophosphocholine cholinephosphodiesterase activity (1); alkylglycerophosphoethanolamine phosphodiesterase activity (1); glycerophosphoinositol inositolphosphodiesterase activity (1); glycerophosphoinositol glycerophosphodiesterase activity (1); GPI-mannose ethanolamine phosphate phosphodiesterase activity (1); tyrosyl-DNA phosphodiesterase activity (3)
